Organism: Homo sapiens
Source: CellMarker 2.0
Tissue: Salivary gland
Condition: normal

Marker genes (1):
- IL3RA (interleukin 3 receptor subunit alpha): experiment (PMID 33101705)

Cell type: Plasmacytoid dendritic cell(pDC), Salivary gland
Cell Ontology: CL:0000784
Papers: The differential immune responses to COVID-22 in peripheral and lung revealed by single-cell RNA sequencing. Cell discovery 2020 (PMID 33101705)
